ATP synthesis coupled electron transport
Candida albicans SC5314, Gene Ontology annotations

The transfer of electrons through a series of electron donors and acceptors, generating energy that is ultimately used for synthesis of ATP.

Identifier: GO:0042773
Parent terms: is a respiratory electron transport chain; part of oxidative phosphorylation
Child terms with annotated genes: mitochondrial ATP synthesis coupled electron transport (44)
Aspect: biological process
Evidence codes: IBA biological aspect of ancestor; IEA electronic annotation

Genes annotated directly (2):
- CAALFM_CR10140WA (uncharacterized protein): acts upstream of or within, IEA
- COX2 (cytochrome oxidase subunit 2): involved in, IBA

Further genes annotated to more specific terms (43):
- SDH1 (succinate dehydrogenase flavoprotein subunit)
- CAALFM_C103940WA (succinate dehydrogenase membrane anchor subunit)
- CAALFM_C101630WA (uncharacterized protein)
- CAALFM_C201690WA (succinate dehydrogenase cytochrome b subunit SDH3)
- CAALFM_C301540WA (uncharacterized protein)
- QCR7 (ubiquinol--cytochrome-c reductase subunit 7)
- COX4 (cytochrome c oxidase subunit IV)
- NAD5 (NADH dehydrogenase subunit 5)
- CAALFM_C109020WA (uncharacterized protein)
- COX3b (cytochrome oxidase subunit 3)
- COX8 (cytochrome c oxidase subunit VIII)
- NAD6 (NADH dehydrogenase subunit 6)
- CYC1 (cytochrome c isoform 1)
- QCR10
- QCR2 (ubiquinol--cytochrome-c reductase subunit 2)
- COX3a (cytochrome oxidase subunit 3)
- COX5 (cytochrome c oxidase subunit Va)
- SDH12 (Sdh12p)
- CAALFM_C208650WA (uncharacterized protein)
- QCR8 (ubiquinol--cytochrome-c reductase subunit 8)
- COX1
- NAD4L (NADH dehydrogenase subunit 4L)
- COB
- QCR9 (ubiquinol--cytochrome-c reductase subunit 9)
- NAD3 (NADH dehydrogenase subunit 3)
- COX13 (cytochrome c oxidase subunit VIa)
- OCT1
- CAALFM_C604250WA (cytochrome c oxidase subunit VIb)
- CAALFM_C703880CA (uncharacterized protein)
- RIP1 (ubiquinol--cytochrome-c reductase catalytic subunit)
- NAD4 (NADH dehydrogenase subunit 4)
- NAD2 (NADH dehydrogenase subunit 2)
- COX9 (cytochrome c oxidase subunit VIIa)
- CAALFM_C108610CA (uncharacterized protein)
- NUC2 (Nuc2p)
- CAALFM_C108690WA (succinate dehydrogenase assembly factor)
- SDH4 (Sdh4p)
- CYT1 (ubiquinol--cytochrome-c reductase catalytic subunit)
- NAD1 (NADH dehydrogenase subunit 1)
- CAALFM_C602740WA (uncharacterized protein)
- CAALFM_CR02620CA (uncharacterized protein)
- QCR6
- COX6 (cytochrome c oxidase subunit VI)
